Organism: Mus musculus
Source: TransmiR v3, literature

Regulated microRNAs, direction not stated (2):
- mmu-mir-132: PMID 20307261
- mmu-mir-212: PMID 20307261

Transcription factor: Erk1/2
